Transcription factor: TBX1 (T-box transcription factor 1)
Species: Homo sapiens
Database: ChEA3 tissue library, urinary
Content: genes co-expressed with the factor in samples of this tissue

Co-expressed genes (300):
DLX2, NKX2-5, LBX1, PDX1, AGAP3, CDT1, ALKAL1, SP9, CDX2, FOXRED2, EN2, BARHL2, BRSK2, GBX1, HCFC1, SETD1A, VAX2, HOXD13, GRID2IP, CSNK1E, ENTREP3, NPAS1, BCOR, PTPRU, KHSRP,
DHX34, GATA4, FOXG1, YDJC, PRRT4, PRR14, MDC1, DLX4, UBE2O, FRAT2, CDC25A, MYBBP1A, ZNF74, HIC2, POM121, SRCAP, DPF1, ZNF768, KCNC1, CERS1, TRIM11, ZNF689, FOXC1, POLR3H, POU3F1,
PRMT2IP, FOXB1, UTF1, POLR2A, TP73, ISL2, PRPF8, NOP14, POU4F1, NCAPD3, AC104073.1, CCDC97, POLA2, TRABD, RP11-262H14.5, AC114755.7, BSN, TICRR, TCOF1, KDM5C, MAZ, FBRS, DHX30, XRCC3, PPRC1,
ADCK2, EXO1, CHAF1A, DHX37, GCN1, RNF40, CSPG5, CDC45, GJD3, TAB1, PUSL1, POM121C, HROB, ALX4, POLG, PITX3, WNK2, JPH3, NEUROG2, DPYSL5, PARP1, CSK, HOXC13, PKMYT1, FASN,
DHFR, GTPBP3, ZNF282, KIF7, EPOP, AMOT, NKRF, EN1, WNT3A, SLAIN1, UTS2R, FOXK2, RADX, SAXO5, CILP2, SLC16A8, GTPBP1, IGF2BP1, DIS3, DUS1L, GEMIN4, PCSK6, CKB, AARS2, JMJD4,
TAF5L, PHF8, POLR3A, POU3F2, ESPL1, RAC3, SPEN, FARSA, TARS2, GRK6, TOMM40, RPTOR, TMEM198, HTR6, LRRC14, TYSND1, ZNF746, RPS2, BRD2, NKX2-8, AL589743.1, DNAAF5, EDC3, NKX3-2, HNRNPUL1,
ST6GALNAC2P1, SMOC1, POLD1, RPS4XP22, MRPL37, MPI, DEAF1, CALY, HEY1, BAZ2A, CHERP, H2AX, POLE, MYBL2, SNCB, YARS1, ABCB10, CA5BP1, RCC1, MCM10, GNB1L, CLN6, KMT5A, SYT3, PAX3,
VARS1, TRAP1, DLX1, LINC02693, ZNF777, NUP133, C19orf81, RPRML, BLM, CNOT3, ADAM11, ZNF213, ANGEL1, NABP2, MID1, PRCC, ZNF512B, PWWP2B, GS1-184P14.2, TBC1D10B, WRAP73, ZNF296, SNAP47, BCORL1, URAD,
CIB3, TLE3, PRR22, ADCY1, ESS2, FTH1P15, MCM5, DIRAS1, ATRIP, FZD9, NAA10, CRYGD, ANKRD65, ELK1, LRWD1, EP400, NVL, FBXL19, HTT, NT5C3B, UBE2S, MEN1, ZFP64, WNT10B, PPAN,
NOLC1, PPCDC, ATXN2L, CFAP119, CEBPA, FNDC10, TTLL4, PFAS, GGA3, PELP1, HMX3, INCENP, CABIN1, MLST8, MCM7, NPPC, RPUSD1, MCM4, DRG2, NOC4L, TRMT2A, RP11-632K20.6, MTMR1, ZNF687, MSX2,
RFC5, PTF1A, PDXP, ADISSP, ZNF398, TTLL12, MATK, TP53, AP1B1, EFTUD2, SRP9P1, SLC7A5P1, ATF4, RPL23AP48, RAD54L, FGF3, NPTX1, RP11-402P6.15, GTF3C1, HASPIN, SMC1A, RADIL, RAVER1, CDK12, TEDC2,
SYMPK, CTC-459F4.7, SENP3, RFC2, PYGL, RP11-358N4.3, LHX2, C9orf40, SPRTN, RECQL4, SF3A1, MCM2, TRMT2B, SLC35F1, SIMC1, ASCC2, SPDYC, INTS14, DNMT1, NLE1, TROAP, RCCD1, ACTMAP, CCDC86, TMEM201
